# MP_VASCULAR_SMOOTH_MUSCLE_HYPERPLASIA

Organism: Mus musculus
Source: MSigDB 2026.2.Mm, Mammalian Phenotype Ontology

increase in the number of normal cells in normal arrangement in the vascular smooth muscle, typically resulting in increased size

Members (10):
Thbs1, Pgr, Prkcd, Itga7, Bmal1, Efemp2, Agt, Ren1, Vav2, Serpind1

Exact source: MP:0005489
